# midbody

Organism: Mus musculus
Source: miEAA, miRPathDB GO Cellular component mature

microRNAs (2):
mmu-miR-132-3p mmu-miR-22-3p
